Organism: Homo sapiens
Source: miEAA, miRTarBase mature

microRNAs (6):
hsa-miR-6746-3p, hsa-miR-6872-3p, hsa-miR-6744-5p, hsa-miR-218-5p, hsa-miR-421, hsa-miR-4537

microRNA set: ITPK1
